# RHOXF1 (Rhox homeobox family member 1)

Organism: Homo sapiens
Source: ChEA3, ARCHS4 co-expression library
Content: the 300 genes whose expression follows the factor's most closely across public RNA-seq samples

Co-expressed genes (300):
TGIF2LY CFTRP3 CATSPER4 RBMXP2 CATSPER1 CT55 TACR3 RXFP2 KLHL10 ADCY10 TEX11 TAF7L MBOAT1 LRGUK CCDC39 DMRT1 FHL5 TIMD4 AKAP3 PIWIL2 PIWIL3 SIRT4 TLR10 PTBP1P IFIT1B
CDY1 PRYP4 XKRY GUSBP8 CDY2A H2BW1 TBL1YP1 XKRYP7 AURKC BPY2 BPY2B BPY2C HPRT1 AIRE PIWIL1 PRYP3 CATSPER2 IL23A CCDC40 CSMD1 SLC26A8 DNAH7 GUSB RUNX3 COBL
DPY19L2P1 DAZ4 CATSPER2P1 DYDC1 ZPBP ARGFX DNAI1 DNAI7 CATSPER3 PLSCR2 ASCL1 HMGB1P10 CEACAM22P DNAH1 GALNT5 SOHLH1 TEKT2 DNAH11 SYT6 LRRC32 SPATA16 IL1RAPL2 TBL1Y SHBG NHS
OAZ3 PTBP2 ESR2 NLGN4Y IFIT1 MEI1 HENMT1 RUNX1 ATP6V0D2 IL1RAPL1 PTBP1 RPS4Y2 MTND1P31 UBE2O MAGEA9B OR10K2 HSFY1 NLGN4X ALG11 CCDC140 OR9M1P SYCP3 UTP14C DNAH5 PPID
HSFY2 LHCGR DNAAF1 SLC6A21P TSSK4 NEK8 NR5A1 AGFG1 MAGEB16 PPT2 SRY HSPA2 ZNF555 TUBD1 ASZ1 KLF15 STK31 GAGE12H IGSF1 TRIM60P8Y ZNF641 LIMK2 MED28P8 RPL23AP27 TSKS
MYC TAC3 DAZ3 DCAF4L2 CYP21A1P XAGE5 PFN4 YWHAZ VN1R92P NANOS2 ART3 HSD17B4 PTPN3 RNF17 LPO CFTR ENTHD1 MAGEB2 IFNG DDX4 PHF7 TFDP3 MPLKIP RBM46 VCY
VCY1B DDX25 IL18R1 TEX13A TSPY2 TPTE ADAD1 FKBPL ZCWPW1 OR4F7P PAGE2B TMSB4Y MRPL9 DAZ1 ESR1 PIWIL4 COX8C CHD2 TSPY7P CABYR PNLDC1 OR13D3P CT47B1 SPINT4 SSX2
AHSA2P TSSK2 MAGEB18 ERLIN2 TARS2P1 EXOSC6 NR0B1 LRAT SEC61B RBMY1D HSF2 RMDN2 CCDC62 DIABLO TOPAZ1 CCDC172 SPA17 RAB29 FBXO47 MPC1L DIP2A TSPYL6 DEFB121 LHX5 DEFB119
RPL34P26 MAP6 LHX2 TEX15 MORC1 OR4F1P KRABD1 DPPA2 RBAK-RBAKDN GKAP1 MTCO2P2 PICK1 TDRD6 VARS1 CLUHP2 CYP4F36P GJD2 SSX2B FKBP6 MAP7D2 COX7A2 GRIA2 ANKRD30BP1 YBX1P5 MAEL
IL1R2 GNRH1 CST9LP1 DAZL OR7E26P UNCX IGHD1-1 IGHD1-14 IGHD1-20 IGHD1-26 IGHD1-7 IGHD1OR15-1A IGHD1OR15-1B IGHD2-21 IGHD4-11 IGHD4-17 IGHD4-23 IGHD4-4 IGHD4OR15-4A IGHD4OR15-4B IGHD5-12 IGHD5-18 IGHD5-24 IGHD5-5 IGHD5OR15-5A
IGHD5OR15-5B IGHD6-13 IGHD6-19 IGHD6-25 IGHD6-6 IGHD7-27 IGHVIII-22-2 TRBD1 TRDD1 TRDD2 TRDD3 NMTRS-TGA3-1 TRIM60P10Y ELOCP4 OR9R1P CRISP2 IGHD3OR15-3A IGHD3OR15-3B KRTAP5-14P ELOCP13 TSPY21P LUZP4 YWHAEP2 TSPY16P GAGE12E
IGHD2OR15-2A IGHD2OR15-2B SNCG SMC3 MTND3P3 OR2AP1 ANHX HERC5 IGHVII-67-1 UTY FOXR2 SLC25A31 SVBP PASD1 ELOCP9 PPP4R3C CDY8P TEX12 RPS15AP38 ZC3H8 TSPY10 MEIKIN MTND3P20 MARCHF10 CDH12P4
